microRNA set: Hyaluronan metabolism
Species: Homo sapiens
Database: miEAA, miRPathDB Reactome mature

microRNAs (1):
hsa-miR-188-5p
